# toxin catabolic process

Organism: Arabidopsis thaliana
Source: Gene Ontology annotations
Aspect: biological process
Evidence codes: IEA electronic annotation; TAS traceable author statement

The chemical reactions and pathways resulting in the breakdown of toxin, a poisonous compound (typically a protein) that is produced by cells or organisms and that can cause disease when introduced into the body or tissues of an organism.

Genes annotated directly (46):
- GSTU3 (glutathione S-transferase tau 3): acts upstream of or within, TAS PMID:12090627 | involved in, IEA
- GSTF10 (glutathione S-transferase PHI 10): acts upstream of or within, TAS PMID:12090627 | involved in, IEA
- GSTU2 (glutathione S-transferase tau 2): acts upstream of or within, TAS PMID:12090627 | involved in, IEA
- GSTU5 (glutathione S-transferase tau 5): acts upstream of or within, TAS PMID:12090627 | involved in, IEA
- GSTF3 (glutathione S-transferase F3): acts upstream of or within, TAS PMID:12090627 | involved in, IEA
- GSTF4 (glutathione S-transferase F4): acts upstream of or within, TAS PMID:12090627 | involved in, IEA
- GSTF14 (glutathione S-transferase (class phi) 14): acts upstream of or within, TAS PMID:12090627 | involved in, IEA
- GSTU1 (glutathione S-transferase TAU 1): acts upstream of or within, TAS PMID:12090627 | involved in, IEA
- GSTT1 (glutathione S-transferase THETA 1): acts upstream of or within, TAS PMID:12090627 | involved in, IEA
- GSTU22 (glutathione S-transferase TAU 22): acts upstream of or within, TAS PMID:12090627 | involved in, IEA
- GSTU9 (glutathione S-transferase tau 9): acts upstream of or within, TAS PMID:12090627 | involved in, IEA
- GSTU6 (glutathione S-transferase tau 6): acts upstream of or within, TAS PMID:12090627 | involved in, IEA
- GSTU4 (glutathione S-transferase tau 4): acts upstream of or within, TAS PMID:12090627 | involved in, IEA
- GSTF12 (glutathione S-transferase phi 12): acts upstream of or within, TAS PMID:12090627 | involved in, IEA
- GSTZ2 (glutathione S-transferase (class zeta) 2): acts upstream of or within, TAS PMID:12090627 | involved in, IEA
- GSTF2 (glutathione S-transferase PHI 2): acts upstream of or within, TAS PMID:12090627 | involved in, IEA
- GSTF6 (glutathione S-transferase 6): acts upstream of or within, TAS PMID:12090627 | involved in, IEA
- GSTU27 (glutathione S-transferase tau 27): acts upstream of or within, TAS PMID:12090627 | involved in, IEA
- GSTU11 (glutathione S-transferase TAU 11): acts upstream of or within, TAS PMID:12090627 | involved in, IEA
- GSTU24 (glutathione S-transferase TAU 24): acts upstream of or within, TAS PMID:12090627 | involved in, IEA
- GSTF11 (glutathione S-transferase F11): acts upstream of or within, TAS PMID:12090627 | involved in, IEA
- GSTT3 (glutathione S-transferase THETA 3): acts upstream of or within, TAS PMID:12090627 | involved in, IEA
- GSTU28 (glutathione S-transferase TAU 28): acts upstream of or within, TAS PMID:12090627 | involved in, IEA
- GSTU10 (glutathione S-transferase TAU 10): acts upstream of or within, TAS PMID:12090627 | involved in, IEA
- GSTU23 (glutathione S-transferase TAU 23): acts upstream of or within, TAS PMID:12090627 | involved in, IEA
- GSTU7 (glutathione S-transferase tau 7): acts upstream of or within, TAS PMID:12090627 | involved in, IEA
- GSTU18 (glutathione S-transferase TAU 18): acts upstream of or within, TAS PMID:12090627 | involved in, IEA
- ATGSTF13 (Glutathione S-transferase family protein): acts upstream of or within, TAS PMID:12090627 | involved in, IEA
- ERD9 (Glutathione S-transferase family protein): acts upstream of or within, TAS PMID:12090627 | involved in, IEA
- GSTF5 (glutathione S-transferase (class phi) 5): acts upstream of or within, TAS PMID:12090627 | involved in, IEA
- GSTU20 (glutathione S-transferase TAU 20): acts upstream of or within, TAS PMID:12090627 | involved in, IEA
- GSTU8 (glutathione S-transferase TAU 8): acts upstream of or within, TAS PMID:12090627 | involved in, IEA
- GSTU16 (glutathione S-transferase TAU 16): acts upstream of or within, TAS PMID:12090627 | involved in, IEA
- GSTU25 (glutathione S-transferase TAU 25): acts upstream of or within, TAS PMID:12090627 | involved in, IEA
- GSTF8 (glutathione S-transferase phi 8): acts upstream of or within, TAS PMID:12090627 | involved in, IEA
- GSTF7 (glutathione S-transferase 7): acts upstream of or within, TAS PMID:12090627 | involved in, IEA
- GSTU13 (glutathione S-transferase tau 13): acts upstream of or within, TAS PMID:12090627 | involved in, IEA
- GSTU26 (glutathione S-transferase tau 26): acts upstream of or within, TAS PMID:12090627 | involved in, IEA
- GSTF9 (glutathione S-transferase PHI 9): acts upstream of or within, TAS PMID:12090627 | involved in, IEA
- GSTU12 (glutathione S-transferase TAU 12): acts upstream of or within, TAS PMID:12090627 | involved in, IEA
- GSTZ1 (glutathione S-transferase zeta 1): acts upstream of or within, TAS PMID:12090627 | involved in, IEA
- GSTU21 (glutathione S-transferase TAU 21): acts upstream of or within, TAS PMID:12090627 | involved in, IEA
- GSTT2 (glutathione S-transferase THETA 2): acts upstream of or within, TAS PMID:12090627 | involved in, IEA
- GSTU19 (glutathione S-transferase TAU 19): acts upstream of or within, TAS PMID:12090627 | involved in, IEA
- GSTU15 (glutathione S-transferase TAU 15): acts upstream of or within, TAS PMID:12090627 | involved in, IEA
- GSTU14 (glutathione S-transferase tau 14): acts upstream of or within, TAS PMID:12090627 | involved in, IEA

Identifier: GO:0009407
Synonyms: toxin breakdown; toxin catabolism; toxin degradation
Parent terms: is a catabolic process; is a toxin metabolic process; is a detoxification
